hypertrophic cardiomyopathy
Homo sapiens, Harmonizome dataset DISEASES Text-mining Gene-Disease Association Evidence Scores

A form of CARDIAC MUSCLE disease, characterized by left and/or right ventricular hypertrophy (HYPERTROPHY, LEFT VENTRICULAR; HYPERTROPHY, RIGHT VENTRICULAR), frequent asymmetrical involvement of the HEART SEPTUM, and normal or reduced left ventricular volume. Risk factors include HYPERTENSION; AORTIC STENOSIS; and gene MUTATION; (FAMILIAL HYPERTROPHIC CARDIOMYOPATHY).. A condition in which the myocardium is hypertrophied without an obvious cause. The hypertrophy is generally asymmetric and may be associated with obstruction of the ventricular outflow tract. (Experimental Factor Ontology, EFO_0000538)

Set type: disease
Association: gene-disease associations from automated text-mining of biomedical literature
Measurement: association by text-mining

Genes (311):
MYBPC3, MYH7, MYH6, TPM1, MYBPC2, TNNT2, MYL12A, TNNI3, MYL3, PRKAG2, LAMP2, MYL2, JPH2, SCO2, CSRP3, PTPN11, ACTC1, GAA, APEH, TTN, FXN, PLN, TPM3, TMEM70, MYOZ2,
DNAH8, GRB2, COX15, TNNC1, FHL1, CALR3, TNNI1, NPPA, GLA, ACE, RGS18, ATP2C1, SHOC2, COA5, MYL9, TRIM63, AGL, ACADVL, COA6, COMMD4, SCO1, MYBPC1, MYLK, SOS1, RYR2,
MYBPH, NDUFV2, FKBP1B, EXTL1, RPS15A, HCN4, AGPAT2, SGCD, NDUFB10, MYPN, SURF1, MYL12B, DTNA, COX10, OCM2, FHOD3, BSCL2, ACTN2, SLC25A4, CYP11B2, HRAS, MYEF2, CASQ2, AARS2, MYO1C,
TNNT1, CAV3, TSFM, NPPB, UNC45B, MT-ATP8, OBSCN, LMOD2, CD36, MYL11, VPREB1, LDB3, TNNI2, JPH1, MYH7B, CASQ1, MYOM2, ETV3, AGT, OCM, PATJ, TAFAZZIN, NEXN, NPTX2, NDUFAF1,
DMD, SLN, COQ4, TNNT3, HLA-A, LMNA, MYO1E, LCLAT1, MYH1, COQ8B, LMOD1, MTO1, AGTR1, IARS2, MMUT, MYO15A, VCL, AGK, ACTA1, ANKRD1, AK6, MRPS22, COQ2, FRMPD1, GATA4,
CRYAB, TPTE, RNASEH2A, PDE4DIP, PPP3CB, PMM2, DPP6, COQ9, CAVIN4, MAP2K2, PCLAF, NCBP1, MYOCD, AMPD1, SLC25A3, TMOD2, SCARB2, HADHB, DNAJC5, ALG12, KCNQ1, ACAD9, CSRP2, OPCML, COQ6,
IGF1, ATP2A2, RRAGB, IMMT, DOLK, ITGB1BP2, MYH2, TMEM43, TIMP1, F13B, HCN2, PYGB, MYO6, PYGL, SMUG1, LDHA, MEF2A, KCNE4, SCARB1, YIPF1, FZR1, RBM20, COX17, PLAC8, NTM,
IRX4, FUT2, PYGM, HADHA, MYOM1, KCNE5, NPL, THBS4, COX8A, GJA1, TTR, AK7, IGLV2-8, NEBL, MAP2K1, FTMT, PVR, SDS, PRB2, MLC1, OR5K2, PDLIM3, TPM2, FHOD1, YARS2,
EXTL3, MYOT, COX11, FHL2, ITGA8, NFATC4, OR10K2, TK2, CALM3, TMOD4, CALM2, RING1, CALM1, SLC25A6, PRKD1, DTNB, MAPK8IP1, BAG3, CAV1, MAD2L2, ATP6V0A2, ACO2, TFEB, SLC25A20, MMP9,
SCN5A, GPAA1, AKAP1, PUS1, IDS, THUMPD1, CMA1, HLA-C, STRADA, NFKBIL1, MINDY3, XK, PIP5K1B, VPS72, TGFB1, AKAP9, SLC7A4, PFDN4, VPS11, SLC3A2, LRPAP1, COL1A1, DMPK, SNTA1, GYG1,
PRAC1, BMP10, NOTCH1, TEAD2, MEF2C, SLC2A12, PRODH, KLF11, HCN1, SGCG, SIRPA, FMN2, PDSS2, CS, GNAQ, MGAM, AK2, NFAT5, ACE2, SP8, ATP11A, ATP6AP1, PSMA2, RRM2, DNASE1L3,
ESRRG, DR1, SRI, CHD4, HLA-DRB1, GYS1, SLC6A1, HCCS, PPARGC1A, PTMS, TNF, TRPM3, WAS, VWF, PER3, FBN1, MMP2, VPS13A, MMP3, RYR1, GSK3B, NOS3, LAMB2, COL3A1, SRF,
PTP4A1, ATP5PO, WDR5, KCNE3, IGLV5-48, HDAC3, PDCD1, AKT1, SMC1A, PDHA1, FBN2
